Organism: Mus musculus
Source: miEAA, miRBase Seed family mature

microRNAs (1):
- mmu-miR-448-5p

microRNA set: AACAUCC
